Organism: Saccharomyces cerevisiae S288C
Source: Saccharomyces Genome Database phenotype annotations

Genes whose perturbation gives this phenotype (3):
- IDH2 (isocitrate dehydrogenase (NAD(+)) IDH2): null, classical genetics, glucose carbon source PMID:15574419
- IDP1 (isocitrate dehydrogenase (NADP(+)) IDP1): null, classical genetics, glucose carbon source PMID:15574419
- IDP2 (isocitrate dehydrogenase (NADP(+)) IDP2): null, classical genetics, glyerol/lactate carbon source PMID:15574419

Phenotype: chemical compound accumulation: increased (isocitrate(3-))
Parent terms: is a chemical compound accumulation: increased
